Organism: Caenorhabditis elegans
Source: Alliance of Genome Resources disease annotations
Evidence codes: IEA electronic annotation

Associated genes (1):
- age-1 (Phosphatidylinositol 3-kinase age-1): implicated via orthology, IEA based on PIK3CA (Hsa), Pik3ca (Mmu)

Disease: CLOVES syndrome
A syndrome that is characterized by congenital lipomatous overgrowth, progressive, complex and mixed truncal vascular malformation, and epidermal nevi that has material basis in somatic mosaicism for postzygotic activating mutations in the PIK3CA gene on chromosome 3q26.
Identifier: DOID:0080351
Synonyms: Clove Syndrome; congenital lipomatous overgrowth, vascular malformations, and epidermal nevi; Congenital Lipomatous Overgrowth, Vascular Malformations, Epidermal Nevi, and Skeletal-Spinal Abnormalities
Parent terms: is a syndrome; is a lipoma; is a Nevus; is a Vascular Malformations; is a Musculoskeletal Abnormalities
